Organism: Dictyostelium discoideum
Source: Gene Ontology annotations
Aspect: biological process
Evidence codes: IBA biological aspect of ancestor

Genes annotated directly: involved in, IBA (5):
- DDB_G0285635 (hypothetical protein)
- mybL (hypothetical protein)
- DDB_G0293830 (hypothetical protein)
- DDB_G0274687 (hypothetical protein)
- rpc2 (RNA polymerase III, second largest subunit)

GO term: snRNA transcription by RNA polymerase III
The synthesis of small nuclear RNA (snRNA) from a DNA template by RNA Polymerase III (Pol III), originating at a Pol III promoter.
Identifier: GO:0042796
Synonyms: snRNA transcription from Pol III promoter; snRNA transcription from RNA polymerase III promoter
Parent terms: is a transcription by RNA polymerase III; is a snRNA transcription
